Organism: Homo sapiens
Source: Enrichr library ARCHS4 TFs Coexp
Set type: genes whose expression correlates most with the named gene across public RNA-seq samples
Resource: http://amp.pharm.mssm.edu/archs4

Genes (299):
ACADVL, ACTN4, ADAM15, AGRN, AKT1, AKT1S1, ALS2CL, ANAPC2, ANXA11, ANXA9, AP1S1, APH1A, ARFGAP1, ARHGAP27, ARHGDIA, ARHGEF16, ARRDC1, ATG2A, ATXN7L3, AXIN1, B3GNT3, BCAM, BCAR1, BCL9L, BLTP2,
BTBD2, CANT1, CAPN1, CAPN15, CAPNS1, CBLC, CD151, CDC42BPB, CDC42BPG, CDH1, CELSR1, CENPB, CEP170B, CERS2, CIC, CLASRP, CLCN7, CLDN3, CLDN4, CLPTM1, CLTB, CLUH, CNOT12, CORO1B, CPSF1,
CPT1A, CRACR2B, CTDSP1, CUEDC1, CYB561, DCAF15, DDR1, DHX34, DNAJC5, DNM2, DPP7, DUS1L, DVL1, EIF3B, EIF4G1, ELMO3, ELOVL1, EML3, ENTPD2, EPHB4, EPN3, EPS8L1, EPS8L2, ERF, ERGIC1,
ESRP2, ESRRA, EVPL, FASN, FASTK, FBRS, FBRSL1, FBXL6, FBXW5, FLII, FLNB, G6PD, GAA, GAK, GANAB, GATA3, GIPC1, GNB2, GRHL2, GRINA, GRK2, HDAC10, HDGF, HID1, HNRNPUL2-BSCL2,
HSF1, HSPB1, IDUA, IL17RC, IMPDH1, INF2, INPPL1, INTS1, IRAK1, ITGB4, ITPK1, ITPR3, JAG2, JUP, KIFC2, KLF16, KRT18, KRT19, KRT8, KRT80, LAD1, LAMA5, LASP1, LLGL2, LMF2,
LRFN4, LRP10, LRP5, LRRC45, LSR, LTBP3, LY6E, LZTS2, MAFK, MAL2, MAN1B1, MAP3K11, MAP3K6, MARK2, MBOAT7, MED25, MGAT4B, MICALL2, MINK1, MLPH, MOGS, MROH1, MROH6, MST1R, MUC1,
MXD4, MYH14, MYO1C, NACC1, NBEAL2, NCOR2, NDST1, NECTIN1, NECTIN2, NELFB, NEURL4, NHERF1, NHERF2, NHSL3, NIBAN2, NOP9, NPEPL1, NUCB1, NUMA1, OGFR, OPLAH, P2RY2, P4HB, PACS1, PCNX3,
PFKL, PGAP6, PIEZO1, PITPNM1, PKP3, PLCB3, PLCD3, PLEC, PLEKHN1, PLXNB1, PLXNB2, PPDPF, PPL, PPP1R12C, PPP1R16A, PPP6R1, PRKCSH, PROM2, PRSS22, PRSS8, PTGES2, PTPA, PTPN23, PTPRF, PTPRU,
PWWP2B, PXN, RAB1B, RAB25, RAB5C, RABL6, RAI1, RARA, RARG, RASSF7, RGL2, RHBDF1, RHOD, RHOT2, RHPN1, RNPEP, RNPEPL1, RPS6KA4, RPUSD1, RTEL1-TNFRSF6B, RUSF1, RXRA, SART1, SBNO2, SCAF1,
SCRIB, SCYL1, SDF4, SEC16A, SEMA3F, SEMA4B, SEPTIN9, SERINC2, SGSM2, SH3BP5L, SH3GLB2, SLC16A5, SLC25A10, SLC27A4, SLC2A4RG, SLC38A10, SLC39A7, SLC4A2, SLC52A2, SLC75A1, SLC9A1, SMARCD2, SMG5, SPATA20, SPDEF,
SPINT1, SPINT2, SREBF1, ST14, STARD10, STAT6, STRN4, SULF2, TACSTD2, TAF1C, TAGLN2, TAOK2, TBC1D9B, TELO2, TFE3, THEM6, TINAGL1, TJP3, TKT, TMBIM1, TMED9, TMEM184A, TMEM184B, TMEM250, TMEM259,
TNRC18, TPCN1, TPD52L2, TPRN, TRAF7, TRIM25, TRIM29, TSPAN17, TYK2, U2AF2, UBALD1, ULK1, UPF1, VASP, VPS37C, VWA1, ZBTB7B, ZDHHC5, ZDHHC7, ZNF316, ZNF512B, ZNF598, ZNF768, ZNF865

Set: SSH3 human tf ARCHS4 coexpression
